Compound: SDZ ICT 322
Species: Homo sapiens
Database: Probes & Drugs

Targets (6):
- HTR3A (5-hydroxytryptamine receptor 3A): biochemical pActivity 10.6
- HTR3B (5-hydroxytryptamine receptor 3B): biochemical pActivity 10.6
- HTR3C (5-hydroxytryptamine receptor 3C): biochemical pActivity 10.6
- HTR3D (5-hydroxytryptamine receptor 3D): biochemical pActivity 10.6
- HTR3E (5-hydroxytryptamine receptor 3E): biochemical pActivity 10.6
- HTR4 (5-hydroxytryptamine receptor 4): biochemical pActivity 6.3
